Organism: Homo sapiens
Source: UniBind robust binding sites (part 9 of 10)
Method: ChIP-seq peaks with a well-placed motif match, within 1000 bases of a transcription start site; from most of the collection's experiments

Genes with a site, most supported first, continued:
FAM184B, LCORL, AC093871.1, KCNIP4, ENSG00000289849, ENSG00000251516, PPARGC1A, RN7SL16P, DHX15, LINC02473, SMIM20, ENSG00000248452, TBC1D19, STIM2, AC024132.1, LINC02506, ENSG00000248215, TBC1D1, PTTG2, AC098680.2, LINC01258, TLR6, KLB, LIAS, RPL9,
ENSG00000224097, UGDH, UGDH-AS1, ENSG00000249019, ENSG00000231707, ENSG00000250568, ENSG00000248780, RNA5SP160, LIMCH1, LINC00682, ENSG00000249887, ENSG00000248283, AC097451.1, PGBD3P4, ENSG00000250863, GUF1, ENSG00000248320, RPL21P52, AC107398.2, NFXL1, LOC124900886, TEC, OCIAD1, RNU6-158P, ENSG00000249079,
ENSG00000250753, AC027271.1, SCFD2, FIP1L1, ENSG00000282278, COMMD5P1, CHIC2, ENSG00000287534, LINC02260, KIT, ENSG00000273257, RN7SKP30, PDCL2, NMU, AC110611.1, RPL7AP31, SPMAP2L, HOPX, RN7SL357P, SPINK2, POLR2B, IGFBP7, IGFBP7-AS1, AC111197.1, AC097501.1,
ADGRL3, ENSG00000289308, ENSG00000248692, ENSG00000286664, LOC112268475, ENSG00000285711, LOC124900175, ENSG00000248122, ENSG00000250376, ENSG00000249985, AC021146.12, ENSG00000248763, ENSG00000251427, LOC100422024, CSN1S2AP, ENAM-AS1, RNU6-784P, RUFY3, AC009570.1, SLC4A4, ENSG00000270098, ENSG00000270665, RNU6ATAC5P, ENSG00000248641, AFM,
RASSF6, CXCL3, CXCL2, ENSG00000289241, MTHFD2L, AC093677.2, PARM1-AS1, ENSG00000250315, NAAA, SDAD1, CXCL11, STBD1, ENSG00000289515, SHROOM3, RPL7P17, ENSG00000289379, ENSG00000250214, ANXA3, PCAT4, PRDM8, CFAP299, ENSG00000234568, AC124016.2, RNU6-615P, WDFY3,
WDFY3-AS2, MIR4451, MAPK10-AS1, PTPN13, HSD17B13, DSPP, SPP1, HERC3, ENSG00000248019, LOC105377329, MMRN1, RN7SKP248, KRT19P6, RACK1P3, GRID2, AC108067.1, EIF4E, AC019131.1, AC019131.3, ENSG00000251437, METAP1, ENSG00000250496, DNAJB14, ENSG00000250403, LINC01216,
MIR8066, RPL21P49, KRT8P46, RNU7-151P, TACR3, AC004047.1, RPL6P14, LOC100288146, DKK2, PAPSS1, LEF1, LEF1-AS1, RPSAP34, ENSG00000278589, ENSG00000249465, RN7SL55P, ENSG00000248785, RN7SL275P, ENSG00000288692, LOC105377366, ENSG00000288691, AP1AR, ENSG00000260526, TIFA, AC106864.1,
NDST4, RPF2P2, ACTN4P1, AC093765.2, LINC02262, ENSG00000228358, NDST3, MAD2L1, AC025741.1, TNIP3, KIAA1191P1, BBS12, ENSG00000224786, LOC105377411, SLC25A31, LOC101927259, SCLT1, ENSG00000250191, PABPC4L, ENSG00000251440, LOC101927414, AC131956.2, SLC7A11-AS1, AC093766.1, RNU6-506P,
ENSG00000201533, MAML3, SCOC, RNY1P14, RNF150, AC097658.3, LOC100419356, ENSG00000151611, ENSG00000249245, SLC10A7, ENSG00000288998, AC092435.1, PRMT9, ARHGAP10, RN7SL254P, NR3C2, ENSG00000251418, LOC105377480, AC105343.2, ENSG00000248521, RPS3A, SNORD73A, ENSG00000270681, PRSS48, AC104819.3,
AC097375.5, RPS3AP18, ARFIP1, TIGD4, RNU6-1196P, TLR2, RNU2-66P, ENSG00000250398, MTCO2P9, PDGFC, ENSG00000250622, ENSG00000249627, RPL6P11, ETFDH, C4orf46, ENSG00000289999, ENSG00000249367, RAPGEF2, ENSG00000251253, AC021134.1, LOC133332, ENSG00000251162, RPL26P16, AC106872.12, AC106872.9,
TMEM192, HADHAP1, AC080079.2, RN7SKP188, CBR4, ENSG00000251445, AC084724.1, LINC02275, GALNT7, ENSG00000290017, ENSG00000288776, HAND2-AS1, ENSG00000234801, LINC02269, GLRA3, ENSG00000250200, GPM6A, WDR17, MIR1305, AC114798.1, WWC2, WWC2-AS2, CLDN22, RNU6-335P, LOC124900824,
STOX2, RPL6P16, RN7SL28P, ENSG00000254233, AC084871.1, MIR4455, CFAP97, LRP2BP, SORBS2, TLR3, RPSAP70, AC107050.1, AC108865.1, ENSG00000275826, AC122138.1, TUBB7P, RNA5SP175, ENSG00000248925, PDCD6, PDCD6-AHRR, AHRR, MIR4456, CEP72, AC026740.1, TPPP,
ENSG00000289088, ENSG00000248949, LINC01511, AC091849.2, SDHAP3, ENSG00000271119, ENSG00000291055, ENSG00000248126, MIR4277, ENSG00000279222, LOC107984098, ADAMTS16-AS1, ICE1, UBE2QL1, LINC02102, MIR4278, ENSG00000200243, RNA5SP176, LINC02142, LOC105374645, LINC02226, MIR4458HG, AC091965.1, LOC100419318, AC091932.1,
LINC01513, LINC02213, ENSG00000250576, LINC01194, LOC105374655, ENSG00000248145, ENSG00000287581, OTULINL, CCT6P2, MIR4637, LOC107986376, RNA5SP179, AC026785.3, LINC02111, LINC02218, H3P18, H3P21, RN7SL58P, CDH18, AC091946.1, ENSG00000250332, AC025475.1, ENSG00000249226, PGBD3P2, ENSG00000250118,
AC022447.7, RPL21P56, RPL5P14, RPL27P10, SUB1, TTC23L, TTC23L-AS1, UGT3A1, ENSG00000251591, RPS4XP6, CPLANE1, CPLANE1-AS1, NUP155, ENSG00000250455, RNU6-1190P, ENSG00000249071, LIFR-AS1, MIR3650, OSMR, ENSG00000249740, AIG1P1, RICTOR, ENSG00000289196, FYB1, DAB2,
ENSG00000289699, CFAP53P1, PRKAA1, ENSG00000288911, GHR, ENSG00000286656, ENSG00000289206, AC093292.1, MRPS30, MRPS30-DT, AC093297.2, AC114954.1, ENSG00000249270, RNU6-272P, RN7SL801P, CSPG4BP, ESM1, CDC20B, MIR449C, CCNO, CCNO-DT, MTREX, DHX29, LOC100419851, ENSG00000279883,
MIR5687, IL31RA, IL6ST, IL6ST-DT, ANKRD55, LINC02108, AC008852.1, LOC105378998, KIF2A, ENSG00000288643, RNF180, ADAMTS6, TRIM23, TRAPPC13, SHLD3, ERBIN, AC010359.3, AC025442.2, AC024581.1, AC010280.1, AC093248.1, CENPH, ENSG00000280187, KGD4, ENSG00000213830,
LOC101928924, OCLN, RNU6-724P, ENSG00000253536, MRPS27, ENSG00000251108, AC063979.2, ENSG00000242602, FCHO2, ENSG00000272081, TMEM171, LOC101060067, ANKRA2, UTP15, ARHGEF28, ENC1, RNU6-658P, NSA2, GFM2, ENSG00000289535, ENSG00000251342, IQGAP2-AS1, RN7SL208P, RNU6ATAC36P, ZBED3,
ZBED3-AS1, PDE8B, SCAMP1, SCAMP1-AS1, ENSG00000254310, DMGDH, BHMT2, ENSG00000249829, MTX3, SPZ1, ENSG00000220157, RASGRF2, ENSG00000251450, SSBP2, LINC03195, ATG10, RN7SKP295, ZP3P1, ENSG00000250253, AC010486.1, AC010595.1, RPL10AP9, RN7SKP34, RASA1, RN7SL629P,
RPS3AP22, ENSG00000245526, MEF2C-AS1, LOC102724637, AC093510.2, AC123595.2, RPS18P7, ARRDC3, ENSG00000251356, ENSG00000250049, MIR2277, ARSK, SKIC3, ENSG00000248202, RGMB, RGMB-AS1, AC008522.1, ENSG00000250391, ENSG00000249495, AC099487.1, PAM, LOC124901037, MACIR, ENSG00000251026, LINC01950,
RN7SL782P, RACK1P1, PJA2, AC091917.2, KRT18P42, NREP, EPB41L4A, RNU6-482P, ENSG00000250045, ZRSR2P1, REEP5, YTHDC2, AC008494.2, ENSG00000249026, CCT5P1, RNU2-49P, RPL18P3, SNCAIP-AS2, ENSG00000249916, SNX2, AC016556.1, LOC107986448, AC025465.4, AC113398.2, ENSG00000230929,
C5orf63, PRRC1, CTXN3, ENSG00000279370, RAPGEF6, ENSG00000286676, PDLIM4, SLC22A5, MIR3936HG, RAD50, KIF3A, ENSG00000288758, ENSG00000250244, WSPAR, UBE2B, ENSG00000273345, ENSG00000250564, ENSG00000280420, JADE2, ENSG00000270892, AC008406.2, LINC02900, MACROH2A1, TIFAB, ENSG00000164616,
SMAD5-AS1, ENSG00000274934, ENSG00000275646, ENSG00000277524, TRPC7-AS1, CTB-1I21.1, FAM13B, ENSG00000246323, KDM3B, ENSG00000232174, AC135457.1, SLC23A1, PROB1, ECSCR, ENSG00000279686, SMIM33, ENSG00000250692, LOC124900208, RPL36P11, CD14, WDR55, ENSG00000288892, PCDHB18P, ENSG00000277795, AC005618.3,
PCDHGB3, PCDHGA7, RN7SL68P, AC005753.1, AC005753.3, PCDH1, FGF1, AC005592.2, ENSG00000213488, AC008700.1, PLAC8L1, ENSG00000277568, PPP2R2B, SPINK1, LOC100288484, SPINK13, SPINK9, HTR4, ADRB2, ABLIM3, IL17B, MIR143, AC022100.1, ENSG00000251583, ENSG00000286331,
ENSG00000254333, MYOZ3, ENSG00000289970, ANXA6, AC008641.1, PDGFRL2P, RPL36AP20, MFAP3, FAM114A2, SAP30L, SAP30L-AS1, AC026688.2, ENSG00000253261, ENSG00000271477, HAVCR1, RPL26P18, RNU6-390P, MARK2P11, AC025437.3, ENSG00000253456, EBF1, ENSG00000279204, LINC01932, LINC01847, ADRA1B,
ENSG00000253772, C1QTNF2, MIR146A, GABRG2, AC114321.1, FBLL1, ENSG00000254042, AC011389.2, ENSG00000289702, LCP2, LOC100128059, ENSG00000253348, GABRP, RANBP17, FBXW11, ENSG00000288799, STK10, NEURL1B, ENSG00000270243, RPL26L1, RPL26L1-AS1, NKX2-5, MIR8056, RNU6-500P, AC008663.3,
ENSG00000253428, LINC01411, ENSG00000213376, ENSG00000248929, ENSG00000270839, HRH2, AC139493.2, KIAA1191, ARL10, CDHR2, RN7SL684P, AC113391.1, UNC5A, ENSG00000251666, ENSG00000270706, RAB24, PRELID1, GRK6, ENSG00000248996, FAM153A, AC106795.3, AC106795.2, N4BP3, PHYKPL, ZNF354A,
AC136628.1, AC136628.4, TBC1D9B, ENSG00000249876, ENSG00000249412, MAPK9, AC034213.1, RNU6-525P, LOC100420514, BTNL8, BTNL3, BTNL9, OR2V2, RACK1, AC008443.8, LINC03066, DUSP22, ENSG00000287265, IRF4, EXOC2, ENSG00000271727, AL033381.2, ENSG00000289842, ENSG00000218027, ENSG00000236086,
ENSG00000280423, LINC01600, LINC02521, LINC01011, NQO2-AS1, ENSG00000274855, FAM50B, ENSG00000216657, PRP4K, AL138831.1, ENSG00000216307, ENSG00000237716, AL162718.1, AL034376.2, CDYL-AS1, RPP40, AL359643.2, AL162719.1, SSR1, RIOK1, CAGE1, ENSG00000219993, DSP, DSP-AS1, RPL29P1,
EEF1E1, ENSG00000265818, ENSG00000285219, RNU6ATAC21P, MIR5689, SYCP2L, AL139807.1, ENSG00000233656, LOC101928253, EDN1, NOL7, ENSG00000261071, ENSG00000286316, RANBP9, AL353152.2, RPL6P17, ENSG00000271888, RBM24, ENSG00000287559, ENSG00000288812, RNU6-263P, AL132775.1, CDKAL1, ENSG00000225832, ENSG00000287404,
AL031767.2, LINC00581, ENSG00000260455, LOC100129616, ENSG00000290589, MRS2, AL031775.1, GMNN, ENSG00000282804, AL133268.3, ENSG00000219681, HNRNPA3P17, RNU6-987P, CMAHP, ENSG00000217408, H2AC4, ENSG00000234816, H2BC3, H3C3, H2AC6, H2BC4, H2BC6, H2AC7, H2BC7, ENSG00000282988,
H2BC8, H2AC8, H1-3, ENSG00000290055, ENSG00000287966, LINC01012, GPR89P, LOC100131289, ENSG00000218069, H2AC16, OR2W4P, ENSG00000219392, ZKSCAN8, ENSG00000226314, NKAPL, ZSCAN12, ENSG00000286819, Z98745.2, GPX5, ENSG00000204709, HCG15, AL662791.1, OR2H4P, OR2U1P, LINC03003,
OR12D2, OR10C1, ENSG00000232173, MOG, ENSG00000237042, ENSG00000233677, ENSG00000229390, HCG9, DDX39BP2, PPP1R11, ENSG00000236603, GNL1, ABCF1, ENSG00000290047, MIR877, ATAT1, C6orf136, NRM, MDC1-AS1, FLOT1, C6orf15, POLR2LP1, TCF19, CCHCR1, ENSG00000228432,
HLA-B, AL671883.3, ENSG00000225851, RPL15P4, MCCD1, NFKBIL1, ATP6V1G2, ATP6V1G2-DDX39B, LST1, APOM, BAG6, ABHD16A, ENSG00000289829, SNORD52, C2-AS1, RNA5SP206, ATF6B, MIR6721, RNF5, ENSG00000237285, ENSG00000232080, HLA-DQB2, HLA-DOB, LINC03219, HLA-Z,
RPL32P1, COL11A2P1, SLC39A7, RNY4P10, RXRB, ENSG00000223457, VPS52, RPS18, PFDN6, WDR46, MIR6834, ENSG00000285064, SMIM40, RPL35AP4, ENSG00000204188, MIR3934, CYCSP55, ENSG00000288879, ENSG00000220643, RN7SL200P, RPS10P13, TAF11, FANCE, CLPSL1, SRPK1,
DPRXP2, PNPLA1, ETV7, ENSG00000224666, RNU1-88P, AL122034.1, FGD2, RN7SL285P, RNVU1-33, LOC124901525, BTBD9, ENSG00000231276, LRFN2, ENSG00000237947, APOBEC2, TREML4, ENSG00000225690, ENSG00000280371, MIR4641, ENSG00000230913, AL365205.4, USP49, C6orf132, ENSG00000231113, GNMT,
AL136304.1, MRPL2, KLC4, ENSG00000245261, SLC22A7, ENSG00000219222, AL359813.2, YIPF3, XPO5, POLH, ENSG00000203362, GTPBP2, MAD2L1BP, AL157371.1, LINC02537, LINC01512, AL109615.4, SPATS1, ENPP5, TNFRSF21, ENSG00000226068, PGK2, LOC101927020, AL135908.1, TFAP2B,
ENSG00000225613, IL17F, EFHC1, ENSG00000220377, ENSG00000230375, GSTA4, RN7SK, FBXO9, GCM1, RNU1-136P, ENSG00000271338, RN7SKP256, NANOGP3, GCLC, AL033384.2, HMGCLL1, PRIM2, KHDRBS2-OT1, KHDRBS2, RPL7AP34, ENSG00000262651, EYS, ADGRB3, ENSG00000230910, LOC127898563,
COL19A1, LMBRD1, B3GAT2, LOC124901508, LINC00472, LOC100422453, KCNQ5, ENSG00000285844, ENSG00000234025, KHDC1L, KHDC1, KHDC1-AS1, ENSG00000243501, SDCBP2P1, RPS6P8, RN7SL827P, ENSG00000217178, AL356277.2, ENSG00000217488, ENSG00000285401, IMPG1, ENSG00000219253, RPL35AP18, TTK, ENSG00000181705,
TENT5A, LOC124900219, ENSG00000219702, PRSS35, ENSG00000230852, CEP162, ENSG00000216523, SNX14, SYNCRIP, PKMP3, ENSG00000213204, CFAP206, ENSG00000271114, CNR1, ENSG00000220130, PNRC1, TUBB3P1, LYRM2, AL080284.1, RN7SL509P, ENSG00000232699, RPS3P5, R3HDM2P2, HACE1, ENSG00000271099,
ENSG00000219088, RTN4IP1, LINC02526, ENSG00000289020, MTRES1, ENSG00000276620, PDSS2, RPL3P7, OSTM1, RNA5SP212, ENSG00000233511, FOXO3, SESN1, CEP57L1, CCDC162P, ENSG00000233908, FIG4, AK9, ENSG00000286691, CDC40, METTL24, SLC22A16, RPS19P5, ENSG00000217041, RNU6-960P,
FO393415.3, HS3ST5, LOC100287430, DSE, TSPYL1, ENSG00000285446, KRT18P22, RWDD1, ENSG00000289304, KPNA5, DCBLD1, SLC35F1, ENSG00000217330, FAM184A, TBC1D32, SERINC1, ENSG00000279114, TPD52L1, HEY2, RN7SKP56, TRMT11, ECHDC1, RPL5P18, RPL5P21, TMEM244,
L3MBTL3, CCN2, ENSG00000280155, EEF1A1P36, ENSG00000218213, TARID, RPS29P32, LINC01010, ENSG00000213117, AL445190.1, ENSG00000236378, PDE7B, PDE7B-AS1, MTFR2, ENSG00000220660, MAP7, MAP7-AS1, MAP3K5-AS1, RPL7AP37, RPL35AP3, IFNGR1, ENSG00000229922, PERP, ARFGEF3, HEBP2,
ENSG00000215878, ENSG00000216802, ENSG00000220600, REPS1, LINC01625, AL050338.1, AL023584.1, ENSG00000229017, PHACTR2, SF3B5, MRPL42P3, ENSG00000288836, ENSG00000216475, ENSG00000289850, FBXO30, EPM2A-DT, ENSG00000187103, RAB32, ADGB, YAP1P1, ENSG00000219487, AL031056.1, TAB2-AS1, PPIL4, KATNA1,
PCMT1, RAET1E, ENSG00000213091, AL355497.2, PPP1R14C, IYD, RNY4P20, RNU6-813P, AL078582.2, AL590867.1, RPL17P24, IPCEF1, RNU6-824P, ENSG00000287092, ENSG00000289830, ARID1B, SNX9, LOC124901447, AL360169.1, RN7SL173P, RSPH3, SLC22A1, SLC22A2, ENSG00000287656, LPAL2,
ENSG00000276960, AL109933.5, LOC112267969, AGPAT4, PACRG, PRKN, AL445307.1, LOC124901499, ENSG00000112541, MIR3939, GPR31, ENSG00000291241, TCP10L3, KIF25, BX322234.2, LINC02519, WDR27, C6orf120, ENSG00000285733, ERMARD, DYNLT2, LOC102724511, LOC105378153, AL008628.1, ENSG00000288970,
ENSG00000249852, ENSG00000248767, LOC105375118, LOC442497, PRKAR1B-AS2, SUN1, GET4, ENSG00000273151, AC073957.2, ENSG00000224079, AC102953.2, AC104129.1, MAD1L1, GRIFIN, RN7SKP130, AC011284.1, AC072054.1, ENSG00000287541, RADIL, ENSG00000288633, RBAKDN, ENSG00000188365, AC093620.1, ACTB, ENSG00000235944,
ENSG00000291099, RN7SL556P, RNU6-218P, USP42, KDELR2, DAGLB, ZNF853, ZNF316, ENSG00000198580, ENSG00000290835, ENSG00000277327, PMS2CL, CCZ1B, ENSG00000273252, ENSG00000243531, FAM86LP, ENSG00000233264, ICA1, ENSG00000229970, ENSG00000244239, AC007128.2, LOC124901860, AC004879.1, AC004160.1, SCIN,
ETV1, DGKB, LRRC72, LOC317727, BRWD1P3, AHR, LOC101927609, ENSG00000283321, MACC1-OT1, ENSG00000105889, IL6-AS1, NUP42, AC005082.1, AC005082.2, NREPP1, ENSG00000227436, ENSG00000228953, SPMIP4, RPL7AP41, LOC124901604, ENSG00000290106, CBX3, HNRNPA2B1, SNX10-AS1, ENSG00000286507,
ENSG00000213786, EVX1-AS, HIBADH, AC005013.1, TRIL, AC005162.2, AC004593.2, ENSG00000237065, SCRN1, PLEKHA8, MTURN, LOC105375216, ENSG00000281593, AC006027.1, NOD1, ENSG00000281039, GARS1, AQP1, GHRHR, KBTBD2, NT5C3A, ENSG00000224946, BMPER, AC007350.1, RN7SL132P,
SEPTIN7-DT, ENSG00000228770, AOAH, RPS10P14, SFRP4, TRGVB, TRGV4, TRGV3, RN7SL83P, VPS41, ENSG00000273444, LINC01450, ENSG00000289403, GLI3, MIR3943, COA1, ENSG00000229497, POLR2J4, ENSG00000273432, ENSG00000290872, POLM, PURB, SNHG15, RAMP3, LOC100419775,
ENSG00000290107, ENSG00000251378, SYSRN, AC023669.1, LINC03211, UPP1, ENSG00000279104, ZPBP, ENSG00000287521, GRB10, RRBP1P1, RNF138P2, RNU2-29P, ENSG00000223475, AC099681.3, FKBP9P1, ENSG00000237799, PHKG1, ENSG00000203462, AC092447.4, ENSG00000290193, RBM22P3, MIR3147HG, MIR3147, ENSG00000280225,
ENSG00000243981, ENSG00000230271, ENSG00000250923, ENSG00000233782, VN1R32P, ENSG00000224458, ENSG00000287699, ZNF736, BNIP3P42, ZNF680, ENSG00000286456, ZNF107, ENSG00000277206, AC073349.4, EEF1DP4, RNU6-1229P, ENSG00000229064, ENSG00000277544, ZNF92, RNU6-973P, VKORC1L1, ENSG00000205596, GTF2IP9, LINC03011, ENSG00000179342,
ENSG00000177418, LOC100996437, GTF2IRD1P1, ENSG00000291153, PMS2P4, STAG3L4, MTND4P3, AC069280.2, LOC105375344, RNU6-229P, ABCF2P2, RN7SL377P, GTF2IP4, SPDYE10, ENSG00000290839, FZD9, RNU6-1198P, ENSG00000225969, CLDN3, METTL27, TMEM270, RCC1L, GTF2IRD2B, CCL26, TMEM120A,
SSC4D, AC005522.1, ENSG00000250778, ENSG00000230305, AC114737.1, DTX2P1-UPK3BP1-PMS2P11, FGL2, GSAP, ENSG00000273341, PTPN12, APTR, RSBN1L, PHTF2, TMEM60, ENSG00000232756, RNU6-337P, LOC105375366, CD36, GNAT3, SEMA3D, ADAM22, AC003991.1, AC002069.2, SLC66A2P1, STEAP2,
LRRD1, ENSG00000278819, AC000065.2, SAMD9, GNGT1, AC003092.2, SGCE, ENSG00000230682, ENSG00000279525, SLC25A13, ENSG00000226046, CCZ1P-OR7E38P, RN7SL478P, ENSG00000213455, MIR3609, AC004893.3, ENSG00000284840, SMURF1, MYH16, ARPC1A, ENSG00000284292, LOC105375421, CYP3A7, CYP3A7-CYP3A51P, AC004522.4,
ZNF3, COPS6, MBLAC1, AC073842.2, LAMTOR4, ENSG00000288976, STAG3L5P, PILRB, RN7SL416P, POP7, ZAN, SRRT, MUC3A, MUC17, RN7SKP54, AP1S1, CLDN15, RNU6-1104P, LNCPRESS1, ENSG00000233683, AC005086.2, ENSG00000239486, AC073517.1, ENSG00000270249, FBXL13,
NFE4, SLC26A5, SLC26A5-AS1, LHFPL3, LHFPL3-AS1, ENSG00000225329, AC005070.3, SRPK2, ENSG00000244490, RNU6-1322P, PUS7, ATXN7L1, ENSG00000280439, NAMPT, NAMPT-AS1, AC005050.3, CTB-30L5.1, ENSG00000243193, BCAP29, AC004839.2, LOC124901861, NRCAM, DNAJB9, THAP5, LRRN3,
ENSG00000243621, LOC100420226, DOCK4, ZNF277, MTND5P8, ENSG00000182965, AC003992.1, MDFIC, LINC01393, CAV2, ENSG00000235945, ST7-OT4, ST7-AS1, ENSG00000273596, ENSG00000277583, ENSG00000288635, ENSG00000276100, ENSG00000274606, MIR6132, AC003084.1, CPED1, WNT16, ENSG00000233272, ENSG00000234418, RPL31P37,
RNF133, CADPS2, SLC13A1, ENSG00000223595, WASL, WASL-DT, AC006148.1, TMEM229A, LOC100420864, AC000372.1, ZNF800, LINC03012, ARF5, FSCN3, PAX4, SND1, ENSG00000240790, LRRC4, MIR129-1, RBM28, RNU7-27P, ENSG00000242588, ENSG00000281490, GARIN1A, GARIN1B,
CCDC136, ATP6V1F, FLNC-AS1, ENSG00000242162, ENSG00000241102, ENSG00000230626, AHCYL2, MIR182, UBE2H, TMEM209, CPA5, CEP41, AC007938.3, ENSG00000229858, H4P1, ENSG00000236281, LOC124900236, LOC729998, MIR3654, MIR6133, LRGUK, AKR1B10, AGBL3, AC083870.1, TMEM140,
AC083862.2, WDR91, AC015987.1, PTN, CREB3L2-AS1, LOC100128052, ENSG00000231931, LOC107986749, RPS17P12, ATP6V0A4, TMEM213, KIAA1549, ZC3HAV1, ENSG00000239254, FMC1, FMC1-LUC7L2, AC083880.1, KDM7A, KDM7A-DT, RNA5SP248, NDUFB2, ENSG00000289788, AGK, AGK-DT, MTND2P5,
MTCO1P55, ENSG00000290605, MOXD2P, PRSS59P, PRSS3P3, TRBV7-3, TRBV10-2, TRBV6-5, TRBV7-7, TRBV5-7, TRBV23-1, ENSG00000288882, TRBJ2-1, TRBJ2-2, TRBJ2-2P, TRBJ2-3, TRBD2, AC245427.1, TRPV5, OR9A2, TMEM139, RN7SL481P, OR2R1P, ENSG00000176510, TCAF1,
OR2A2, ENSG00000273234, ENSG00000240621, TPK1, ENSG00000232391, RN7SL456P, C7orf33, CUL1, AC005229.4, RN7SL569P, ENSG00000234565, ENSG00000239719, ENSG00000244560, LOC101928733, ENSG00000288997, ENSG00000280149, REPIN1-AS1, ZNF775, ENSG00000289470, TMEM176B, AOC1, ENSG00000289052, TMUB1, AGAP3, SMARCD3,
RN7SL76P, SEPTIN7P6, ENSG00000225416, DPP6, ENSG00000214106, PAXIP1, PAXIP1-DT, ENSG00000201066, AC006357.1, MNX1-AS2, ENSG00000229365, AC006967.3, AC004975.2, LOC105375614, ENSG00000285821, LINC01022, MIR5707, AC100797.1, AC129915.3, ENSG00000254265, AC100810.3, MIR596, AC019257.9, ENSG00000253853, LINC03021,
ENSG00000285861, ENSG00000278256, ENSG00000271248, RPL23AP54, LOC105377797, AF233439.2, ENSG00000284620, ENSG00000290357, ENSG00000291048, AC114550.2, CLDN23, ERI1, ENSG00000253887, RNU6-526P, TNKS, MSRA, AC034111.2, AC104964.3, LINC03022, PRSS52P, ENSG00000253695, PINX1, RPL17P29, DEFB135, DEFB134,
ENSG00000254817, RPS3AP34, ENSG00000254917, DLC1, RPL32P19, FGF20, ZDHHC2, PDGFRL, ENSG00000277466, AP006248.6, MIR548V, AC087273.1, FGL1, LOC100128993, CSGALNACT1, RNU6-892P, GFRA2, DMTN, HR, HRURF, PHYHIP, PIWIL2, SLC39A14, PPP3CC, C8orf58,
CCAR2, EGR3, RHOBTB2, TNFRSF10B, TNFRSF10B-AS1, LOXL2-AS1, ADAM7-AS2, MIR6841, ENSG00000287185, MIR6876, KCTD9, CDCA2, ENSG00000253100, AC011726.3, ENSG00000215288, ENSG00000253875, ELP3, ZNF395, EXTL3-AS1, RNA5SP260, DUSP4, ENSG00000285601, LINC00589, AC131254.2, RPS15AP24,
ENSG00000279041, HIKESHIP3, TEX15, LPGAT1P1, WRN, PURG, ENSG00000253961, NRG1-IT3, ENSG00000253993, MAK16, RN7SL457P, AF279873.4, UNC5D, ENSG00000286693, AC091182.2, ENSG00000254111, ADGRA2, DDHD2, AC087623.3, ENSG00000239218, ENSG00000289104, HTRA4, ADAM5, SNORD65B, AC009630.4,
KAT6A, ENSG00000271938, ENSG00000289603, AP3M2, AC103724.3, RPL5P23, SLC20A2, AC103843.1, ENSG00000254673, RNU1-124P, RNU6-104P, SNX18P27, ENSG00000253195, ENSG00000276685, LOC124901942, LINC00293, ENSG00000215179, AC024451.4, SPIDR, CEBPD, MCM4, PRKDC, ENSG00000253654, ENSG00000253688, AC044893.2,
SNTG1, AC090186.1, PCMTD1, ENSG00000228801, AC064807.2, ST18, RB1CC1, ENSG00000288818, ENSG00000248911, AC022034.3, LINC02984, ENSG00000206144, ENSG00000270980, ENSG00000253840, AC084834.1, SBF1P1, XKR4-AS1, RNA5SP265, PLAG1, LINC00968, ENSG00000287301, RPL26P26, AC092819.2, AC087664.1, ENSG00000253879,
ENSG00000253413, SLC2A13P1, CHD7, RN7SKP97, C1GALT1P3, AC018861.2, GGH, LOC105375875, AC100814.1, MTFR1, PDE7A, AC084082.1, LINC00967, ADHFE1, ENSG00000285791, AC009879.4, VXN, ENSG00000245910, LOC105375888, RNU1-101P, LACTB2, XKR9, ENSG00000285579, MSC-AS1, ENSG00000250979,
AC022893.1, RPL7, RDH10-AS1, ENSG00000254105, ENSG00000253273, GYG1P1, JPH1, GDAP1, CASC9, LOC102724858, ENSG00000276673, PKIA, PKIA-AS1, AC068700.1, ENSG00000253919, RPL3P9, ENSG00000276418, RPL13AP18, AC034114.2, RN7SL107P, FABP9, ENSG00000288897, LRRCC1, CA13, CPNE3,
RMDN1, LOC105375635, MIR4661, RBM12B, RBM12B-DT, ENSG00000275386, GEM, ESRP1, CCNE2, ENSG00000253528, PLEKHF2, ENSG00000253945, PTDSS1, CPQ, LAPTM4B, ERICH5, NIPAL2, STK3, ENSG00000237704, ENSG00000221753, SPAG1, ENSG00000253217, PABPC1, AP003469.3, LOC100419977,
ODF1, LOC101927245, ENSG00000250684, MTND1P5, BAALC, ENSG00000236939, AC025370.2, CTHRC1, MIR548A3, ENSG00000253318, OXR1, ENSG00000253582, RNU7-84P, EIF3E, ENSG00000248050, ENSG00000241385, AC027451.1, NDUFB9P3, MED30, ENSG00000254037, RN7SKP153, DSCC1, SNTB1-AS2, CDK5P1, ZHX2,
TBC1D31, ENSG00000253258, ENSG00000254294, NTAQ1, FBXO32, FER1L6-AS1, AC100871.2, LINC00964, ENSG00000255313, AC100858.4, WASHC5-AS1, WASHC5, ENSG00000253111, RNU6-869P, LRATD2, PRNCR1, PCAT2, ENSG00000271509, MYC, MIR1207, AC100822.1, RN7SKP206, AC011257.1, GSDMC, ENSG00000243402,
AC131568.1, RPL21P78, ST3GAL1, ENSG00000261220, ENSG00000289906, AC105180.1, ENSG00000289405, KHDRBS3, AC040914.1, LINC02055, LOC100129367, LOC105375781, PEG13, ENSG00000253266, SLC45A4-AS1, AC011676.4, LINC01300, AC025839.1, PSCA, ENSG00000283686, GML, AC083841.3, CYP11B1, LY6H, MAFA-AS1,
RN7SKP175, PYCR3, ENSG00000181097, AC105219.3, MAPK15, IQANK1, MIR4664, MIR937, PUF60, ENSG00000287222, AC234917.2, NRBP2, HSF1, BOP1, AC233992.1, SCRT1, CPSF1, AC233992.3, MIR6893, ZFTRAF1, RECQL4, LRRC14, ENSG00000255085, ENSG00000290885, ZNF251,
ENSG00000255000, ENSG00000231808, DMRT1, ENSG00000224836, ENSG00000291284, LINC01231, RFX3, AK3, AL353151.2, ECM1P1, ENSG00000220937, JAK2, PLGRKT, RIC1, AL162384.1, GLDC, ENSG00000231381, ENSG00000178654, DMAC1, AL596451.1, AKAP8P1, JKAMPP1, RN7SL849P, AL161449.2, LOC105375977,
AL137017.1, ENSG00000237137, CER1, RNU6-1260P, RNU6-559P, CNTLN, ENSG00000236857, AL591222.1, GLRX3P1, FOCAD, IFNA20P, IFNWP19, DMRTA1, ENSG00000222693, AL356133.2, ENSG00000229060, KCTD10P1, MIR873, ENSG00000232060, ENSG00000280683, ENSG00000239792, ENSG00000225347, TZMP1, BOLA3P4, DNAJA1,
MIR6851, TRBV24OR9-2, UBE2R2-AS1, KIF24, ENSG00000230729, SIGMAR1, CCL27, LOC730098, ENSG00000261215, CCL19, ENSG00000288583, ENSG00000288699, LOC101926948, CCDC107, RMRP, FAM221B, ENSG00000285645, ENSG00000290538, OR2S1P, OR2AM1P, GLIPR2, RNF38, MIR4540, PAX5, AL512604.3,
EBLN3P, ZCCHC7, LOC105376034, ENSG00000228292, ZBTB5, ENSG00000187988, AL513165.1, ENSG00000223716, ENSG00000225345, ENSG00000180071, ENSG00000204860, RNU6-765P, AL773545.1, AL354718.2, LOC107984035, ENSG00000287276, ENSG00000275144, GXYLT1P5, RNA5SP283, LINC01410, AL512625.3, LERFS, AL772155.1, CR769776.3, ZNG1E,
LINC01506, PABIR1, TJP2, APBA1, AL162412.1, RN7SL570P, CEMIP2, AL135924.2, ZFAND5, ENSG00000288865, LOC100420008, RORB, TRPM6, C9orf40, ENSG00000203321, CARNMT1, PRUNE2, AL353637.2, ENSG00000233526, GNA14, GNAQ, RN7SKP59, CEP78, ENSG00000289440, LNCARSR,
TLE4, ENSG00000237072, MTCO3P40, ENSG00000228430, LOC442427, RNU4-15P, ENSG00000228095, NTRK2, ENSG00000214908, RNU2-36P, LINC02893, ENSG00000224887, DAPK1, CTSL3P, AL772337.2, SPATA31E1, ENSG00000238110, CDK20, ENSG00000287750, ENSG00000229288, RPL21P85, CKS2, MIR3153, LOC124902324, GADD45G,
ENSG00000285907, ENSG00000185074, AL158071.4, ENSG00000229694, LOC105379829, ENSG00000289123, AL158071.5, ENSG00000275756, ENSG00000229530, AL157827.2, ENSG00000291169, MIR4291, PTPDC1, LOC100421692, FBP2, AOPEP, AL157936.1, ENSG00000223849, ENSG00000158169, ENSG00000213761, HSD17B3-AS1, CDC14B, ZNF510, ENSG00000159712, MIR1302-8,
ENSG00000224001, COL15A1, ENSG00000270412, RN7SKP225, KRT8P11, ENSG00000231697, ENSG00000200966, ENSG00000230161, SMC2, ENSG00000242111, OR13C3, FKTN, FKTN-AS1, AL512649.2, RNA5SP292, RPL7AP44, RAD23B, ENSG00000213558, KLF4, ELP1, ABITRAM, ENSG00000213539, PALM2AKAP2-AS1, RNU6-710P, SLC46A2,
ENSG00000235797, TEX48, AL137024.1, ENSG00000233516, LOC101928797, ENSG00000270917, GSN-AS1, TTLL11, MIR4478, LHX6, OR1L8, OR5C1, PDCL, KRT18P67, RC3H2, RABGAP1, MIR600HG, MIR601, LHX2-AS1, MIR181B2, PPP6C, HSPA5, HSPA5-DT, GAPVD1, ZBTB34,
SNORA65, CFAP157, TTC16, TOR2A, LOC102723566, ST6GALNAC4, DPM2, TMSB4XP4, ODF2, SPTAN1, LOC101929270, RN7SL560P, ZER1, SPOUT1, ENSG00000224307, LINC01503, RN7SL159P, LOC105376292, PTGES, ENSG00000288956, AL158207.2, ASS1, MIR6856, EXOSC2, RPL37P17,
FIBCD1, ENSG00000246851, ENSG00000291303, ENSG00000231018, NTNG2, RNU5D-2P, AK8, SPACA9, MIR548AW, GBGT1, ENSG00000285245, LCN1P1, SURF6, REXO4, ENSG00000279929, AL669970.2, LOC124902301, PPP1R26, PIERCE1, LOC101928525, QSOX2, PMPCA, ENTR1, AL592301.1, EGFL7,
LNCEGFL7OS, MIR126, LCN8, RABL6, TRAF2, MIR4479, AL807752.5, ENSG00000279073, ENTPD2, MAN1B1, MAN1B1-DT, DPP7, GRIN1, SSNA1, ANAPC2, TPRN, CYSRT1, SLC34A3, ARRDC1-AS1, ENSG00000159247, ENSG00000237419, ENSG00000290585, AL672277.1, ENSG00000225661, ENSG00000236017,
ZBED1, CD99P1, MIR6089, LINC03112, PRKX-AS1, RPL24P9, HADHBP1, NLGN4X, PNPLA4, ENSG00000282300, LINC01203, MOSPD2, FANCB, CLTRN, ENSG00000285602, CA5BP1, INE2, ZRSR2, SYAP1, TXLNG, ENSG00000214321, LOC101928389, ENSG00000225066, LINC01456, MAP3K15,
BCLAF3, CNKSR2, LOC124905258, ENSG00000226774, PRDX4, CXorf58, APOO, KLHL15, EIF2S3, LOC392436, ENSG00000178556, ENSG00000243055, FTHL17, DMD, LOC646506, ENSG00000233928, AL591378.1, FAM47B, RNU6-1087P, FAM47C, FTH1P29, ENSG00000174678, AL121578.3, RPGR, MID1IP1,
AF241728.2, ENSG00000289068, LINC03053, ENSG00000289570, ENSG00000235685, ATP6AP2, ENSG00000237661, AC092268.2, ENSG00000237931, ENSG00000223714, DDX3X, ENSG00000233033, Z93403.1, ENSG00000270280, ENSG00000224054, ENSG00000233543, ENSG00000231566, ENSG00000270499, CHST7, RNU6-1189P, RNU12-2P, ENSG00000235636, CFP, ENSG00000283743, ZNF182,
SPACA5, ZNF630, AC244636.3, RNU6-707P, ENSG00000232813, RBM3, AC115618.1, AC115618.2, ENSG00000279528, ENSG00000220125, WAS, GLOD5, ERAS, OTUD5, ENSG00000288908, TFE3, MAGIX, ENSG00000279422, CACNA1F, ENSG00000230216, CCDC22, AC232271.1, USP27X-DT, USP27X, MIR660,
AL158055.1, AC233976.1, ENSG00000276897, ENSG00000224556, RBM22P7, ENSG00000286118, KANTR, MIR6857, HUWE1, ENSG00000224735, RNA5SP505, APEX2, ALAS2, RRAGB, UBQLN2, SPIN3, KRT8P17, ENSG00000234570, ENSG00000230889, ENSG00000225814, ENSG00000237971, FRMD8P1, AL034397.2, MIR223HG, ENSG00000226820,
OPHN1, PJA1, IGBP1, DLG3-AS1, RNU1-56P, SOCS5P4, GJB1, ITGB1BP2, NHSL2, RPS4X, TSIX, XIST, ENSG00000278039, ENSG00000273974, ENSG00000275254, ENSG00000275625, ENSG00000277922, ZCCHC13, SLC16A2, PGK1, ATP7A, ENSG00000248503, P2RY10, PDK1P2, APOOL

Transcription factor: TCF4 (transcription factor 4)
